# heart endothelium

Organism: Mus musculus
Source: Alliance of Genome Resources curated wild-type expression
Aspect: anatomical structure

Genes expressed here (29):
- Flna (filamin, alpha): (TS19, immunohistochemistry) PMID:20549728
- Gjc1 (gap junction protein, gamma 1): (TS15, knock-in reporter) PMID:26916723
- Ptprb (protein tyrosine phosphatase receptor type B): (TS17, knock-in reporter) PMID:17360632
- Msx1 (msh homeobox 1): (TS16, RNA in situ) PMID:1353971
- Piezo1 (piezo-type mechanosensitive ion channel component 1): (TS15, knock-in reporter) PMID:24958852
- Fam124b (family with sequence similarity 124, member B): (TS20, immunohistochemistry) PMID:23285124
- Cdkn2a (cyclin dependent kinase inhibitor 2A): (TS28, immunohistochemistry) PMID:35159350
- Pecam1 (platelet/endothelial cell adhesion molecule 1): (TS17, immunohistochemistry) PMID:9285645; (TS17, immunohistochemistry) PMID:12195698; 13 more
- Sox17 (SRY (sex determining region Y)-box 17): (TS28, immunohistochemistry) PMID:24418654; (TS26, immunohistochemistry) PMID:24418654
- Cdh5 (cadherin 5): (TS28, immunohistochemistry) PMID:31289197; (TS23, immunohistochemistry) PMID:27056912
- Nfatc1 (nuclear factor of activated T cells, cytoplasmic, calcineurin dependent 1): (TS23, knock-in reporter) PMID:27056912; (TS23, immunohistochemistry) PMID:27056912
- Notch1 (notch 1): (TS21, immunohistochemistry) PMID:17685488
- Gja5 (gap junction protein, alpha 5): (TS23, immunohistochemistry) PMID:12064615
- Sox9 (SRY (sex determining region Y)-box 9): (TS15, immunohistochemistry) PMID:35904801
- Dhh (desert hedgehog): (TS23, RNA in situ) PMID:32151560; (TS21, immunohistochemistry) PMID:32151560
- Dchs1 (dachsous cadherin related 1): (TS21, knock-in reporter) PMID:40497950; (TS26, knock-in reporter) PMID:40497950; 2 more
- Gja4 (gap junction protein, alpha 4): (TS17, immunohistochemistry) PMID:9285645
- Hyal2 (hyaluronoglucosaminidase 2): (TS26, immunohistochemistry) PMID:28196902
- Ets1 (Ets proto-oncogene 1, transcription factor): (TS21, RNA in situ) PMID:19942620; (TS15, RNA in situ) PMID:19942620
- Terf2 (telomeric repeat binding factor 2): (TS27, immunohistochemistry) PMID:28437249; (TS28, immunohistochemistry) PMID:28437249
- Ccm2l (cerebral cavernous malformation 2-like): (TS19, RNA in situ) PMID:22898778; (TS20, knock-in reporter) PMID:22898778; 3 more
- Kdr (kinase insert domain protein receptor): (TS20, RNA in situ) PMID:8423988
- S1pr1 (sphingosine-1-phosphate receptor 1): (TS20, immunohistochemistry) PMID:21668976; (TS17, immunohistochemistry) PMID:21668976
- Plvap (plasmalemma vesicle associated protein): (TS15, immunohistochemistry) PMID:31813956
- Eng (endoglin): (TS20, immunohistochemistry) PMID:18577233; (TS23, immunohistochemistry) PMID:33373688; 1 more
- Lgr4 (leucine-rich repeat-containing G protein-coupled receptor 4): (TS28, RNA in situ) PMID:29859889
- Cav1 (caveolin 1, caveolae protein): (TS23, immunohistochemistry) PMID:11748292
- Erg (ETS transcription factor): (TS15, immunohistochemistry) PMID:35904801
- Snai2 (snail family zinc finger 2): (TS19, immunohistochemistry) PMID:18663143

Identifier: EMAPA:36727
Parent terms: is a cardiovascular system endothelium; part of heart
